Organism: Homo sapiens
Source: GTRD 20.06 (part 8 of 9)
Method: at least one ChIP-seq meta-cluster of the factor in the promoter, -1000 to +100 bp from the transcription start site

Bound genes, continued:
RAPGEF4-AS1, RAPGEF5, RAPGEF6, RAPGEFL1, RAPH1, RARA, RARB, RARG, RARRES1, RARRES2, RARS2, RASA1, RASA2, RASA3, RASA4, RASA4B, RASAL1, RASAL2, RASAL2-AS1, RASAL3, RASD1, RASD2, RASEF, RASGEF1A, RASGEF1B,
RASGEF1C, RASGRF1, RASGRF2, RASGRP1, RASGRP2, RASGRP3, RASGRP4, RASIP1, RASL10A, RASL10B, RASL11A, RASL11B, RASL12, RASSF1, RASSF1-AS1, RASSF10, RASSF2, RASSF3, RASSF3-AS1, RASSF4, RASSF5, RASSF6, RASSF7, RASSF8, RASSF8-AS1,
RAVER1, RAVER2, RAX, RAX2, RB1, RB1-DT, RB1CC1, RBAK, RBAK-RBAKDN, RBBP4, RBBP5, RBBP6, RBBP7, RBBP8, RBBP8NL, RBBP8P1, RBBP9, RBCK1, RBFA, RBFADN, RBFOX2, RBFOX3, RBIS, RBISP4, RBKS,
RBL1, RBL2, RBM10, RBM11, RBM12, RBM12B, RBM12B-DT, RBM14, RBM14-RBM4, RBM15, RBM15-AS1, RBM15B, RBM17, RBM18, RBM19, RBM20, RBM22, RBM23, RBM24, RBM25, RBM26, RBM26-AS1, RBM27, RBM27-POU4F3, RBM28,
RBM3, RBM33, RBM33-DT, RBM34, RBM38, RBM39, RBM4, RBM42, RBM43, RBM45, RBM46, RBM46-AS1, RBM47, RBM48, RBM4B, RBM5, RBM6, RBM7, RBM8A, RBMS1, RBMS2, RBMS3, RBMS3-AS3, RBMX, RBMX2,
RBMX2P1, RBMXL1, RBP1, RBP4, RBP5, RBPJ, RBPJL, RBPMS, RBPMS-AS1, RBPMS2, RBSN, RBX1, RC3H1, RC3H1-DT, RC3H2, RCAN1, RCAN2, RCAN2-DT, RCAN3, RCBTB1, RCBTB2, RCC1, RCC1L, RCC2, RCC2-AS1,
RCCD1, RCE1, RCHY1, RCL1, RCN1, RCN2, RCN3, RCOR1, RCOR2, RCOR3, RCSD1, RD3, RDH10, RDH10-AS1, RDH12, RDH13, RDH14, RDH5, RDM1, RDM1P5, RDX, REC8, RECK, RECQL, RECQL4,
RECQL5, REELD1, REEP1, REEP2, REEP3, REEP4, REEP5, REEP6, REL, REL-DT, RELA, RELB, RELCH, RELL1, RELL2, RELN, RELT, REM1, REN, RENBP, REPIN1, REPIN1-AS1, REPS1, REPS2, RER1,
RERE, RERG, RESF1, REST, RET, RETREG1, RETREG2, RETREG3, RETSAT, REV1, REV3L, REX1BD, REXO1, REXO2, REXO4, REXO5, RF02164, RFC1, RFC2, RFC4, RFC5, RFESD, RFFL, RFK, RFKP2,
RFNG, RFPL2, RFT1, RFTN1, RFWD3, RFX1, RFX2, RFX3, RFX4, RFX5, RFX5-AS1, RFX6, RFX7, RFX8, RFXANK, RFXAP, RGCC, RGL1, RGL2, RGL3, RGL4, RGMA, RGMB, RGMB-AS1, RGN,
RGP1, RGS10, RGS11, RGS12, RGS14, RGS16, RGS17, RGS19, RGS2, RGS20, RGS22, RGS3, RGS5, RGS6, RGS7, RGS8, RGS9, RGS9BP, RHAG, RHBDD1, RHBDD2, RHBDD3, RHBDF1, RHBDF2, RHBDL1,
RHBDL2, RHBDL3, RHBG, RHCE, RHCG, RHD, RHEB, RHEBL1, RHEX, RHNO1, RHOA, RHOB, RHOBTB1, RHOBTB2, RHOBTB2-AS1, RHOBTB3, RHOC, RHOD, RHOF, RHOG, RHOH, RHOJ, RHOQ, RHOT1, RHOT1P1,
RHOT2, RHOV, RHOXF1P1, RHPN1, RHPN1-AS1, RHPN2, RIBC1, RIBC2, RIC1, RIC3, RIC3-DT, RIC8A, RIC8B, RICTOR, RIDA, RIDAP2, RIF1, RIGI, RIIAD1, RILP, RILPL1, RIMBP2, RIMKLA, RIMKLB, RIMOC1,
RIMS1, RIMS2, RIMS3, RIMS4, RIN1, RIN2, RIN3, RING1, RINL, RINT1, RIOK1, RIOK2, RIOK3, RIOX1, RIOX2, RIPK1, RIPK2, RIPK3, RIPK4, RIPOR1, RIPOR2, RIPOR3, RIPOR3-AS1, RIPPLY2, RIPPLY3,
RIT1, RITA1, RLF, RLIG1, RLIM, RLN1, RLN2, RLN3, RMC1, RMDN1, RMDN2, RMDN3, RMI1, RMI2, RMND1, RMND5A, RMND5B, RMP24, RMP64, RMRP, RMST, RN7SK, RN7SKP10, RN7SKP107, RN7SKP114,
RN7SKP115, RN7SKP128, RN7SKP134, RN7SKP152, RN7SKP168, RN7SKP172, RN7SKP175, RN7SKP178, RN7SKP192, RN7SKP193, RN7SKP216, RN7SKP250, RN7SKP273, RN7SKP279, RN7SKP289, RN7SKP29, RN7SKP39, RN7SKP4, RN7SKP49, RN7SKP80, RN7SKP9, RN7SKP92, RN7SL1, RN7SL105P, RN7SL120P,
RN7SL127P, RN7SL12P, RN7SL130P, RN7SL150P, RN7SL153P, RN7SL160P, RN7SL163P, RN7SL167P, RN7SL170P, RN7SL176P, RN7SL181P, RN7SL187P, RN7SL2, RN7SL211P, RN7SL213P, RN7SL215P, RN7SL22P, RN7SL26P, RN7SL285P, RN7SL3, RN7SL308P, RN7SL317P, RN7SL322P, RN7SL326P, RN7SL328P,
RN7SL341P, RN7SL346P, RN7SL350P, RN7SL351P, RN7SL35P, RN7SL363P, RN7SL364P, RN7SL371P, RN7SL37P, RN7SL386P, RN7SL387P, RN7SL393P, RN7SL394P, RN7SL398P, RN7SL434P, RN7SL443P, RN7SL444P, RN7SL448P, RN7SL44P, RN7SL45P, RN7SL471P, RN7SL472P, RN7SL473P, RN7SL494P, RN7SL496P,
RN7SL497P, RN7SL503P, RN7SL507P, RN7SL521P, RN7SL525P, RN7SL535P, RN7SL552P, RN7SL555P, RN7SL575P, RN7SL577P, RN7SL615P, RN7SL621P, RN7SL625P, RN7SL634P, RN7SL657P, RN7SL672P, RN7SL678P, RN7SL684P, RN7SL688P, RN7SL68P, RN7SL698P, RN7SL704P, RN7SL72P, RN7SL736P, RN7SL740P,
RN7SL75P, RN7SL760P, RN7SL764P, RN7SL769P, RN7SL76P, RN7SL774P, RN7SL783P, RN7SL784P, RN7SL832P, RN7SL836P, RN7SL838P, RN7SL847P, RN7SL868P, RN7SL869P, RN7SL87P, RNA5S12, RNA5S13, RNA5S17, RNA5SP101, RNA5SP109, RNA5SP122, RNA5SP124, RNA5SP137, RNA5SP146, RNA5SP155,
RNA5SP158, RNA5SP162, RNA5SP165, RNA5SP174, RNA5SP18, RNA5SP180, RNA5SP19, RNA5SP21, RNA5SP224, RNA5SP239, RNA5SP242, RNA5SP243, RNA5SP248, RNA5SP25, RNA5SP257, RNA5SP274, RNA5SP283, RNA5SP293, RNA5SP296, RNA5SP324, RNA5SP330, RNA5SP358, RNA5SP359, RNA5SP368, RNA5SP372,
RNA5SP373, RNA5SP439, RNA5SP440, RNA5SP442, RNA5SP456, RNA5SP463, RNA5SP467, RNA5SP475, RNA5SP477, RNA5SP478, RNA5SP481, RNA5SP482, RNA5SP486, RNA5SP488, RNA5SP490, RNA5SP491, RNA5SP493, RNA5SP496, RNA5SP519, RNA5SP528, RNA5SP532, RNA5SP535, RNA5SP60, RNA5SP71, RNA5SP74,
RNA5SP78, RNA5SP89, RNASE1, RNASE11, RNASE11-AS1, RNASE4, RNASEH1, RNASEH1-DT, RNASEH1P1, RNASEH1P2, RNASEH2A, RNASEH2B, RNASEH2C, RNASEK, RNASEK-C17orf49, RNASET2, RND1, RND2, RND3, RNF10, RNF103, RNF103-CHMP3, RNF11, RNF111, RNF112,
RNF113A, RNF114, RNF115, RNF121, RNF122, RNF123, RNF126, RNF126P1, RNF13, RNF130, RNF135, RNF138, RNF139, RNF139-DT, RNF14, RNF141, RNF144A, RNF145, RNF146, RNF149, RNF14P3, RNF150, RNF151, RNF152, RNF157,
RNF157-AS1, RNF166, RNF167, RNF168, RNF169, RNF170, RNF180, RNF181, RNF182, RNF183, RNF185, RNF187, RNF19A, RNF19B, RNF2, RNF20, RNF207, RNF208, RNF212, RNF212B, RNF213, RNF213-AS1, RNF214, RNF215, RNF216,
RNF216P1, RNF217, RNF217-AS1, RNF220, RNF224, RNF225, RNF227, RNF24, RNF25, RNF26, RNF31, RNF32, RNF32-DT, RNF34, RNF38, RNF39, RNF4, RNF40, RNF41, RNF43, RNF44, RNF5, RNF6, RNF7, RNF8,
RNFT1, RNFT1-DT, RNFT2, RNGTT, RNH1, RNMT, RNPC3-DT, RNPEP, RNPEPL1, RNPS1, RNU1-101P, RNU1-134P, RNU1-141P, RNU1-19P, RNU1-22P, RNU1-38P, RNU1-46P, RNU1-58P, RNU1-5P, RNU1-6P, RNU1-73P, RNU1-8P, RNU1-93P, RNU11, RNU11-6P,
RNU12, RNU2-10P, RNU2-17P, RNU2-2, RNU2-37P, RNU2-4P, RNU2-51P, RNU2-52P, RNU2-63P, RNU4-1, RNU4-14P, RNU4-15P, RNU4-25P, RNU4-41P, RNU4-46P, RNU4-62P, RNU4-82P, RNU4-92P, RNU4ATAC, RNU4ATAC4P, RNU5A-1, RNU5B-1, RNU5D-1, RNU5E-1, RNU5E-6P,
RNU6-1, RNU6-1004P, RNU6-1006P, RNU6-100P, RNU6-1013P, RNU6-1016P, RNU6-1025P, RNU6-103P, RNU6-1050P, RNU6-1055P, RNU6-1068P, RNU6-106P, RNU6-108P, RNU6-1092P, RNU6-1095P, RNU6-1099P, RNU6-1105P, RNU6-1107P, RNU6-110P, RNU6-1111P, RNU6-1112P, RNU6-1143P, RNU6-1148P, RNU6-1152P, RNU6-1154P,
RNU6-1160P, RNU6-1164P, RNU6-1169P, RNU6-117P, RNU6-1187P, RNU6-1195P, RNU6-1197P, RNU6-120P, RNU6-1214P, RNU6-1219P, RNU6-1232P, RNU6-1265P, RNU6-1267P, RNU6-1297P, RNU6-1299P, RNU6-1305P, RNU6-1315P, RNU6-1332P, RNU6-1337P, RNU6-141P, RNU6-159P, RNU6-169P, RNU6-170P, RNU6-171P, RNU6-174P,
RNU6-2, RNU6-204P, RNU6-216P, RNU6-218P, RNU6-231P, RNU6-238P, RNU6-301P, RNU6-31P, RNU6-32P, RNU6-338P, RNU6-339P, RNU6-346P, RNU6-364P, RNU6-373P, RNU6-375P, RNU6-387P, RNU6-391P, RNU6-40P, RNU6-432P, RNU6-433P, RNU6-437P, RNU6-44P, RNU6-454P, RNU6-45P, RNU6-468P,
RNU6-471P, RNU6-475P, RNU6-491P, RNU6-514P, RNU6-547P, RNU6-554P, RNU6-570P, RNU6-605P, RNU6-608P, RNU6-618P, RNU6-625P, RNU6-63P, RNU6-664P, RNU6-665P, RNU6-673P, RNU6-678P, RNU6-7, RNU6-711P, RNU6-733P, RNU6-737P, RNU6-752P, RNU6-757P, RNU6-758P, RNU6-777P, RNU6-781P,
RNU6-784P, RNU6-78P, RNU6-795P, RNU6-8, RNU6-821P, RNU6-826P, RNU6-834P, RNU6-841P, RNU6-855P, RNU6-878P, RNU6-9, RNU6-908P, RNU6-925P, RNU6-92P, RNU6-943P, RNU6-946P, RNU6-950P, RNU6-951P, RNU6-979P, RNU6-97P, RNU6-984P, RNU6-990P, RNU6-993P, RNU6ATAC, RNU6ATAC27P,
RNU6ATAC32P, RNU6ATAC4P, RNU7-1, RNU7-113P, RNU7-11P, RNU7-128P, RNU7-134P, RNU7-160P, RNU7-195P, RNU7-200P, RNU7-21P, RNU7-25P, RNU7-27P, RNU7-35P, RNU7-42P, RNU7-54P, RNU7-60P, RNU7-61P, RNVU1-1, RNVU1-14, RNVU1-18, RNVU1-19, RNVU1-2, RNVU1-21, RNVU1-22,
RNVU1-23, RNVU1-26, RNVU1-27, RNVU1-28, RNVU1-2A, RNVU1-3, RNVU1-4, RNVU1-6, RNVU1-7, RNY1, RNY1P11, RNY1P3, RNY1P9, RNY3, RNY3P11, RNY4, RNY4P10, RNY4P36, RNY4P6, RO60, ROBO1, ROBO2, ROBO3, ROBO4, ROCK1,
ROCK1P1, ROCK2, ROGDI, ROM1, ROMO1, ROPN1L, ROR1, ROR2, RORA, RORA-AS1, RORB, RORC, ROS1, ROSSALIND, RP2, RP9, RP9P, RPA1, RPA2, RPA3, RPAIN, RPAP1, RPAP2, RPAP3, RPE,
RPEP1, RPF1, RPF2, RPGR, RPGRIP1, RPGRIP1L, RPH3A, RPH3AL, RPH3AL-AS1, RPIA, RPL10, RPL10A, RPL10AP5, RPL10AP7, RPL10L, RPL10P15, RPL10P3, RPL10P8, RPL11, RPL12, RPL12P12, RPL12P22, RPL12P37, RPL12P6, RPL13,
RPL13A, RPL13P10, RPL13P11, RPL13P12, RPL13P14, RPL13P2, RPL13P5, RPL14, RPL14P1, RPL15, RPL15P1, RPL17, RPL17-C18orf32, RPL17P1, RPL17P39, RPL17P41, RPL18, RPL18A, RPL18AP2, RPL19, RPL21, RPL21P107, RPL21P12, RPL21P122, RPL21P123,
RPL21P125, RPL21P13, RPL21P137, RPL21P37, RPL21P45, RPL21P55, RPL21P60, RPL21P7, RPL21P74, RPL21P78, RPL21P82, RPL22, RPL22L1, RPL23, RPL23A, RPL23AP21, RPL23AP23, RPL23AP41, RPL23AP5, RPL23AP50, RPL23AP65, RPL23AP7, RPL23AP77, RPL23AP79, RPL23AP8,
RPL23AP82, RPL23AP85, RPL23P7, RPL24, RPL24P4, RPL24P7, RPL26, RPL26L1, RPL26L1-AS1, RPL26P8, RPL27, RPL27A, RPL27AP3, RPL27AP5, RPL27P10, RPL27P11, RPL28, RPL29, RPL3, RPL30, RPL30P1, RPL30P9, RPL31, RPL31P17, RPL31P2,
RPL31P29, RPL31P43, RPL31P51, RPL31P8, RPL32, RPL32P22, RPL32P27, RPL32P3, RPL34, RPL34-DT, RPL34P22, RPL34P9, RPL35, RPL35A, RPL35AP4, RPL35P1, RPL35P3, RPL35P5, RPL35P9, RPL36, RPL36A, RPL36A-HNRNPH2, RPL36AL, RPL36P12, RPL36P20,
RPL37, RPL37A, RPL37A-DT, RPL37P12, RPL37P14, RPL37P17, RPL38, RPL39, RPL39L, RPL3L, RPL3P1, RPL3P13, RPL3P8, RPL4, RPL41, RPL4P6, RPL5, RPL5P1, RPL5P24, RPL6, RPL6P21, RPL6P25, RPL7, RPL7A, RPL7AP12,
RPL7AP13, RPL7AP44, RPL7AP47, RPL7AP77, RPL7AP8, RPL7L1, RPL7P17, RPL7P25, RPL7P3, RPL7P49, RPL7P60, RPL8, RPL9, RPL9P12, RPL9P2, RPLP0, RPLP0P10, RPLP1, RPLP2, RPLP2P4, RPN1, RPN2, RPP14, RPP21, RPP25,
RPP25L, RPP30, RPP38, RPP38-DT, RPP40, RPPH1, RPRD1A, RPRD1B, RPRD2, RPRM, RPRML, RPS10, RPS10-NUDT3, RPS10P14, RPS10P15, RPS10P3, RPS10P30, RPS10P9, RPS11, RPS12, RPS12P6, RPS12P9, RPS13, RPS13P8, RPS14,
RPS15, RPS15A, RPS15AP18, RPS15AP29, RPS15P1, RPS15P6, RPS16, RPS17, RPS17P1, RPS17P12, RPS17P6, RPS18, RPS18P4, RPS19, RPS19BP1, RPS2, RPS20, RPS21, RPS21-DT, RPS21P1, RPS21P7, RPS23, RPS24, RPS25, RPS26,
RPS26P19, RPS26P21, RPS27, RPS27A, RPS27AP1, RPS27AP19, RPS27AP4, RPS27L, RPS27P30, RPS28, RPS28P2, RPS29, RPS29P14, RPS29P23, RPS2P21, RPS2P28, RPS2P29, RPS2P3, RPS2P31, RPS2P33, RPS2P34, RPS2P36, RPS2P37, RPS2P38, RPS2P46,
RPS2P47, RPS2P5, RPS2P53, RPS2P54, RPS3, RPS3A, RPS4X, RPS4XP16, RPS4Y1, RPS5, RPS6, RPS6KA1, RPS6KA2, RPS6KA3, RPS6KA4, RPS6KA5, RPS6KA6, RPS6KB1, RPS6KB2, RPS6KC1, RPS6KL1, RPS6P10, RPS6P9, RPS7, RPS7P11,
RPS7P3, RPS7P7, RPS8, RPS8P5, RPS9, RPS9P3, RPS9P4, RPSA, RPSAP1, RPSAP31, RPSAP43, RPSAP71, RPTOR, RPUSD1, RPUSD2, RPUSD3, RPUSD4, RRAD, RRAGA, RRAGB, RRAGC, RRAGC-DT, RRAGD, RRAS, RRAS2,
RRBP1, RREB1, RRM1, RRM2, RRM2B, RRN3, RRN3P1, RRP1, RRP12, RRP15, RRP1B, RRP36, RRP7A, RRP7BP, RRP8, RRP9, RRS1, RRS1-DT, RSAD1, RSAD2, RSBN1, RSBN1L, RSF1, RSKR, RSL1D1,
RSL24D1, RSL24D1P3, RSPH1, RSPH1-DT, RSPH14, RSPH3, RSPH4A, RSPH6A, RSPH9, RSPO1, RSPO2, RSPO3, RSPO4, RSPRY1, RSRC1, RSRC2, RSRP1, RSU1, RTBDN, RTBDN-AS1, RTCA, RTEL1, RTEL1-TNFRSF6B, RTF1, RTF2,
RTKN, RTKN2, RTL10, RTL5, RTL8A, RTL8B, RTL8C, RTN1, RTN2, RTN3, RTN4, RTN4IP1, RTN4R, RTN4RL1, RTN4RL2, RTP1, RTP4, RTP5, RTRAF, RTTN, RUBCN, RUBCNL, RUFY1, RUFY2, RUFY3,
RUFY4, RUMY1, RUMY2, RUNDC1, RUNDC3A, RUNDC3B, RUNX1T1, RUNX2, RUNX3, RUSC1, RUSC1-AS1, RUSC2, RUSF1, RUSF1-DT, RUVBL1, RUVBL1-AS1, RUVBL2, RWDD1, RWDD2A, RWDD2B, RWDD3, RWDD3-DT, RWDD4, RXFP3, RXFP4,
RXRA, RXRB, RXRG, RXYLT1, RXYLT1-AS1, RYK, RYR1, RYR2, RYR3, RYR3-DT, S100A1, S100A10, S100A11, S100A13, S100A14, S100A2, S100A3, S100A4, S100A6, S100A7, S100A7A, S100A7P1, S100P, S100PBP, S100Z,
S1PR1, S1PR2, S1PR3, S1PR4, S1PR5, SAAL1, SAC3D1, SACK1A, SACK1D, SACK1E, SACK1F, SACK1G, SACK1H, SACM1L, SACS, SACS-AS1, SAE1, SAFB, SAFB2, SAG, SAGE1, SALL1, SALL2, SALL3, SALL4,
SAMD10, SAMD11, SAMD11P1, SAMD12, SAMD13, SAMD14, SAMD15, SAMD3, SAMD4A, SAMD4B, SAMD5, SAMD8, SAMHD1, SAMM50, SAMMSON, SAMSN1, SAMSN1-AS1, SAMTOR, SANBR, SAP130, SAP18, SAP25, SAP30, SAP30-DT, SAP30BP,
SAP30L, SAP30L-AS1, SAPCD2, SAR1A, SAR1B, SARAF, SARDH, SARM1, SARNP, SARS1, SARS2, SART1, SART3, SASH1, SASS6, SAT1, SAT1-DT, SAT2, SATB1, SATB2, SATB2-AS1, SAV1, SAXO1, SAXO2, SAXO3,
SAXO4, SAXO5, SAXO6, SAYSD1, SBDS, SBDSP1, SBF1, SBF2, SBF2-AS1, SBK1, SBK2, SBK3, SBNO1, SBNO1-AS1, SBNO2, SBSPON, SC5D, SCAANT1, SCAF1, SCAF11, SCAF4, SCAF8, SCAI, SCAMP1, SCAMP1-AS1,
SCAMP2, SCAMP3, SCAMP4, SCAMP5, SCAND1, SCAND3, SCAND3-AS1, SCAP, SCAPER, SCARA3, SCARA5, SCARB1, SCARB2, SCARF1, SCARF2, SCARNA12, SCARNA13, SCARNA16, SCARNA17, SCARNA2, SCARNA21B, SCARNA5, SCARNA6, SCARNA7, SCAT1,
SCAT2, SCCPDH, SCD, SCD5, SCDAL, SCFD1, SCFD2, SCG3, SCG5, SCGB1A1, SCGB1C1, SCGB1C2, SCGB1D1, SCGB2A1, SCGB3A1, SCGN, SCHIP1, SCHLAP1, SCIRT, SCLT1, SCLY, SCMH1, SCMH1-DT, SCML1, SCML2,
SCN11A, SCN1A, SCN1B, SCN3B, SCN4A, SCN4B, SCN5A, SCN8A, SCN9A, SCNN1A, SCNN1B, SCNN1D, SCNN1G, SCO1, SCO2, SCOC, SCP2, SCPEP1, SCRG1, SCRIB, SCRN1, SCRN2, SCRN3, SCRT1, SCRT2,
SCTR, SCTR-AS1, SCUBE1, SCUBE2, SCUBE3, SCX, SCYL1, SCYL2, SCYL3, SDAD1, SDAD1P1, SDC1, SDC2, SDC3, SDC4, SDCBP, SDCBP2, SDCBP2-AS1, SDCCAG8, SDE2, SDF2, SDF2L1, SDF4, SDHA, SDHAF1,
SDHAF2, SDHAF3, SDHAF4, SDHAP1, SDHAP2, SDHAP3, SDHAP4, SDHB, SDHC, SDHD, SDK1, SDK1-AS1, SDK2, SDR39U1, SDR42E1, SDR42E2, SDR9C7, SDS, SDSL, SEC11A, SEC11C, SEC13, SEC14L1, SEC14L1P1, SEC14L2,
SEC14L3, SEC14L4, SEC14L5, SEC16A, SEC1P, SEC22A, SEC22B, SEC22C, SEC23A, SEC23A-AS1, SEC23B, SEC23IP, SEC24A, SEC24B, SEC24B-AS1, SEC24C, SEC24D, SEC31A, SEC31B, SEC61A1, SEC61A2, SEC61B, SEC61G, SEC61G-DT, SEC62,
SEC63, SECISBP2, SECISBP2L, SECTM1, SEH1L, SEL1L, SEL1L2, SEL1L3, SELENBP1, SELENOF, SELENOH, SELENOI, SELENOK, SELENOM, SELENON, SELENOO, SELENOOLP, SELENOS, SELENOT, SELENOV, SELENOW, SELPLG, SEM1, SEMA3A, SEMA3B,
SEMA3C, SEMA3D, SEMA3E, SEMA3F, SEMA3G, SEMA4A, SEMA4B, SEMA4C, SEMA4D, SEMA4F, SEMA4G, SEMA5A, SEMA5B, SEMA6A, SEMA6A-AS1, SEMA6A-AS2, SEMA6B, SEMA6C, SEMA6D, SEMA7A, SENP1, SENP2, SENP3, SENP5, SENP6,
SENP7, SENP8, SEPHS1, SEPHS1P6, SEPSECS, SEPTIN1, SEPTIN10, SEPTIN11, SEPTIN12, SEPTIN2, SEPTIN3, SEPTIN4, SEPTIN4-AS1, SEPTIN5, SEPTIN6, SEPTIN7, SEPTIN7-DT, SEPTIN7P11, SEPTIN7P13, SEPTIN7P2, SEPTIN7P6, SEPTIN7P9, SEPTIN8, SEPTIN9, SEPTIN9-DT,
SERAC1, SERBP1, SERF2, SERGEF, SERHL, SERHL2, SERINC1, SERINC2, SERINC3, SERINC4, SERINC5, SERP1, SERP2, SERPINA1, SERPINA10, SERPINA13P, SERPINA5, SERPINA6, SERPINA7, SERPINB1, SERPINB6, SERPINB8, SERPINB9, SERPIND1, SERPINE1,
SERPINE2, SERPINF1, SERPINF2, SERPING1, SERPINH1, SERPINI1, SERTAD1, SERTAD2, SERTAD3, SERTAD3-AS1, SERTAD4, SESN1, SESN2, SESN3, SESTD1, SET, SETBP1, SETBP1-DT, SETD1A, SETD1B, SETD2, SETD3, SETD4, SETD5, SETD6,
SETD9, SETDB1, SETDB2, SETMAR, SETX, SEZ6, SEZ6L, SEZ6L2, SF1, SF3A1, SF3A2, SF3A3, SF3B1, SF3B2, SF3B3, SF3B5, SF3B6, SFI1, SFMBT1, SFMBT2, SFN, SFPQ, SFR1, SFRP1, SFRP4,
SFRP5, SFSWAP, SFT2D1, SFT2D2, SFT2D3, SFTA2, SFTPA2, SFTPC, SFTPD, SFXN1, SFXN2, SFXN3, SFXN4, SFXN5, SGCA, SGCB, SGCE, SGF29, SGIP1, SGK1, SGK2, SGK3, SGMS1, SGMS2, SGO1,
SGO2, SGPL1, SGPP1, SGPP2, SGSH, SGSM1, SGSM2, SGSM3, SGTA, SGTB, SH2B1, SH2B2, SH2B3, SH2D2A, SH2D3A, SH2D3C, SH2D4A, SH2D5, SH2D6, SH2D7, SH3BGR, SH3BGRL, SH3BGRL2, SH3BGRL3, SH3BP1,
SH3BP2, SH3BP4, SH3BP5, SH3BP5-AS1, SH3BP5L, SH3D19, SH3GL1, SH3GL1P1, SH3GL2, SH3GL3, SH3GLB1, SH3GLB2, SH3KBP1, SH3PXD2A, SH3PXD2B, SH3RF1, SH3RF2, SH3RF3, SH3TC1, SH3TC2, SH3TC2-DT, SH3YL1, SHANK1, SHANK2, SHANK2-AS1,
SHARPIN, SHB, SHBG, SHC1, SHC2, SHC4, SHCBP1, SHCBP1L, SHD, SHE, SHF, SHFL, SHH, SHISA2, SHISA3, SHISA4, SHISA5, SHISA6, SHISA7, SHISA8, SHISA9, SHISAL1, SHISAL2A, SHISAL2B, SHKBP1,
SHLD1, SHLD2, SHLD2P1, SHLD3, SHMT1, SHMT2, SHOC1, SHOC2, SHOX2, SHPK, SHPRH, SHQ1, SHROOM1, SHROOM2, SHROOM3, SHTN1, SIAE, SIAH1, SIAH2, SIDT1, SIDT2, SIGIRR, SIGLEC10, SIGLEC11, SIGLEC12,
SIGLEC15, SIGLEC16, SIGLEC17P, SIGLEC6, SIGLEC9, SIGLECL1, SIGMAR1, SIK2, SIK3, SIKE1, SIL1, SIM1, SIM2, SIMC1, SIN3A, SIN3B, SINHCAF, SIPA1, SIPA1L1, SIPA1L1-AS1, SIPA1L3, SIRAL1, SIRAL2, SIRPA, SIRPD,
SIRT1, SIRT2, SIRT3, SIRT4, SIRT5, SIRT6, SIRT7, SIVA1, SIX1, SIX2, SIX3-AS1, SIX4, SIX5, SIX6, SKA1, SKA3, SKAP1, SKAP2, SKI, SKIC2, SKIC3, SKIC8, SKIDA1, SKIL, SKOR1,
SKOR1-AS1, SKOR2, SKP1, SKP2, SLA, SLAIN1, SLAIN2, SLBP, SLC10A3, SLC10A4, SLC10A7, SLC11A1, SLC11A2, SLC12A1, SLC12A2, SLC12A2-DT, SLC12A4, SLC12A5, SLC12A5-AS1, SLC12A6, SLC12A7, SLC12A8, SLC12A9, SLC12A9-AS1, SLC13A3,
SLC13A4, SLC13A5, SLC14A1, SLC14A2, SLC15A1, SLC15A2, SLC15A4, SLC16A1, SLC16A10, SLC16A11, SLC16A13, SLC16A14, SLC16A14P1, SLC16A2, SLC16A3, SLC16A5, SLC16A6, SLC16A7, SLC16A9, SLC17A1, SLC17A3, SLC17A5, SLC17A7, SLC17A8, SLC17A9,
SLC18A1, SLC18A2, SLC18A3, SLC18B1, SLC19A1, SLC19A2, SLC19A3, SLC1A1, SLC1A2, SLC1A2-AS2, SLC1A3, SLC1A4, SLC1A5, SLC1A6, SLC20A1, SLC20A2, SLC22A11, SLC22A12, SLC22A14, SLC22A15, SLC22A16, SLC22A17, SLC22A2, SLC22A23, SLC22A24,
SLC22A3, SLC22A31, SLC22A4, SLC22A5, SLC22A7, SLC22A8, SLC23A1, SLC23A2, SLC24A1, SLC24A3, SLC24A4, SLC25A1, SLC25A10, SLC25A11, SLC25A12, SLC25A13, SLC25A14, SLC25A15, SLC25A16, SLC25A17, SLC25A19, SLC25A1P5, SLC25A2, SLC25A20, SLC25A21,
SLC25A22, SLC25A23, SLC25A24, SLC25A25, SLC25A26, SLC25A27, SLC25A28, SLC25A29, SLC25A3, SLC25A30, SLC25A32, SLC25A33, SLC25A35, SLC25A36, SLC25A37, SLC25A38, SLC25A39, SLC25A39P2, SLC25A4, SLC25A40, SLC25A42, SLC25A43, SLC25A44, SLC25A45, SLC25A46,
SLC25A48-AS1, SLC25A5, SLC25A5-AS1, SLC25A51, SLC25A6, SLC26A1, SLC26A11, SLC26A2, SLC26A4, SLC26A5, SLC26A6, SLC26A7, SLC27A1, SLC27A2, SLC27A3, SLC27A4, SLC27A5, SLC27A6, SLC28A2-AS1, SLC29A1, SLC29A2, SLC29A3, SLC29A4, SLC2A1, SLC2A1-DT,
SLC2A10, SLC2A11, SLC2A13, SLC2A14, SLC2A2, SLC2A3, SLC2A4, SLC2A4RG, SLC2A5, SLC2A6, SLC2A8, SLC2A9, SLC30A1, SLC30A10, SLC30A2, SLC30A3, SLC30A4, SLC30A5, SLC30A6, SLC30A6-DT, SLC30A7, SLC30A8, SLC30A9, SLC31A1, SLC31A2,
SLC32A1, SLC33A1, SLC33A2, SLC34A2, SLC34A3, SLC35A1, SLC35A2, SLC35A3, SLC35A4, SLC35A5, SLC35B1, SLC35B2, SLC35B3, SLC35B4, SLC35C1, SLC35D1, SLC35D2, SLC35D3, SLC35D4, SLC35E1, SLC35E2B, SLC35E3, SLC35E4, SLC35F1, SLC35F2,
SLC35F3, SLC35F4, SLC35F5, SLC35F6, SLC35G1, SLC35G2, SLC35G3, SLC35H1, SLC36A1, SLC36A2, SLC36A3, SLC36A4, SLC37A1, SLC37A2, SLC37A3, SLC37A4, SLC38A1, SLC38A10, SLC38A11, SLC38A12, SLC38A2, SLC38A2-AS1, SLC38A3, SLC38A4, SLC38A4-AS1,
SLC38A5, SLC38A6, SLC38A7, SLC38A8, SLC38A9, SLC39A1, SLC39A10, SLC39A11, SLC39A13, SLC39A14, SLC39A3, SLC39A4, SLC39A5, SLC39A6, SLC39A7, SLC39A8, SLC39A9, SLC3A2, SLC40A1, SLC41A1, SLC41A2, SLC41A3, SLC41A3-AS1, SLC43A1, SLC43A2,
SLC43A3, SLC44A1, SLC44A2, SLC44A3, SLC44A3-AS1, SLC44A4, SLC45A1, SLC45A2, SLC45A3, SLC45A4, SLC45A4-AS1, SLC46A1, SLC46A2, SLC46A3, SLC47A1, SLC47A1P1, SLC47A2, SLC48A1, SLC49A3, SLC49A4, SLC4A1, SLC4A10, SLC4A11, SLC4A1AP, SLC4A1APP2,
SLC4A2, SLC4A3, SLC4A4, SLC4A5, SLC4A7, SLC4A8, SLC4A8-AS1, SLC50A1, SLC51A, SLC51B, SLC52A2, SLC52A3, SLC5A1, SLC5A2, SLC5A3, SLC5A4-AS1, SLC5A5, SLC5A6, SLC5A9, SLC60A1, SLC60A2, SLC60A2-DT, SLC60A2P1, SLC61A1, SLC66A1,
SLC66A1LP, SLC66A2, SLC66A3, SLC67A1, SLC67A1-AS, SLC67A2, SLC68A1, SLC6A1, SLC6A1-AS1, SLC6A11, SLC6A12, SLC6A12-AS1, SLC6A13, SLC6A16, SLC6A19, SLC6A2, SLC6A20, SLC6A3, SLC6A4, SLC6A6, SLC6A7, SLC6A8, SLC6A9, SLC71A1, SLC71A2,
SLC71A3P, SLC75A1, SLC7A1, SLC7A10, SLC7A2, SLC7A4, SLC7A5, SLC7A5P1, SLC7A6, SLC7A6OS, SLC7A7, SLC7A8, SLC7A9, SLC8A1, SLC8A2, SLC8A3, SLC8B1, SLC9A1, SLC9A2, SLC9A3, SLC9A3-OT1, SLC9A5, SLC9A6, SLC9A7, SLC9A7P1,
SLC9A8, SLC9B1, SLC9B2, SLC9D1, SLCO1A2, SLCO2A1, SLCO2B1, SLCO3A1, SLCO4A1, SLCO4A1-AS1, SLCO4C1, SLCO5A1, SLCO5A1-AS1, SLEAR, SLF2, SLFN11, SLFN12, SLFN12L, SLFN13, SLFN5, SLFNL1, SLIRP, SLIRP-OT1, SLIT1, SLIT2,
SLIT3, SLITRK3, SLITRK4, SLITRK5, SLK, SLMAP, SLPI, SLTM, SLU7, SLX4, SLX4IP, SLX9, SMAD1, SMAD2, SMAD3, SMAD3-AS1, SMAD4, SMAD5, SMAD6, SMAD7, SMAD9, SMAGP, SMAP1, SMAP2, SMARCA1,
SMARCA2, SMARCA4, SMARCAD1, SMARCAD1-DT, SMARCAL1, SMARCB1, SMARCC1, SMARCC2, SMARCD1, SMARCD2, SMARCD3, SMARCE1, SMBD1P, SMC1A, SMC1B, SMC2, SMC3, SMC4, SMC5, SMC6, SMCHD1, SMCO1, SMCO4, SMCR8, SMDT1,
SMG1, SMG1P1, SMG1P3, SMG1P5, SMG5, SMG6, SMG7, SMG7-AS1, SMG8, SMG9, SMIM1, SMIM10, SMIM10L1, SMIM10L2A, SMIM10L2B, SMIM12, SMIM13, SMIM14, SMIM14-DT, SMIM15, SMIM15P2, SMIM17, SMIM19, SMIM2-AS1, SMIM20,
SMIM22, SMIM24, SMIM26, SMIM29, SMIM29-AS1, SMIM30, SMIM31, SMIM32, SMIM43, SMIM45, SMIM47, SMIM5, SMIM7, SMIM9, SMKR1, SMNDC1, SMO, SMOC1, SMOC2, SMOX, SMPD1, SMPD2, SMPD3, SMPD4, SMPD4BP,
SMPD4P1, SMPDL3B, SMS, SMTN, SMTNL2, SMU1, SMUG1, SMURF1, SMURF2, SMYD1, SMYD2, SMYD3, SMYD4, SMYD5, SNAI1, SNAI2, SNAI3, SNAI3-AS1, SNAP23, SNAP25, SNAP25-AS1, SNAP29, SNAP47, SNAP91, SNAPC1,
SNAPC2, SNAPC3, SNAPC4, SNAPC5, SNAPIN, SNCA, SNCA-AS1, SNCAIP, SNCB, SNCG, SND1, SND1-IT1, SNED1, SNF8, SNHG1, SNHG10, SNHG11, SNHG12, SNHG15, SNHG16, SNHG17, SNHG18, SNHG19, SNHG20, SNHG21,
SNHG25, SNHG26, SNHG28, SNHG29, SNHG3, SNHG31, SNHG32, SNHG33, SNHG4, SNHG5, SNHG7, SNHG8, SNIP1, SNN, SNORA11C, SNORA13, SNORA14B, SNORA16A, SNORA16B, SNORA17A, SNORA17B, SNORA1B, SNORA20B, SNORA21, SNORA22,
SNORA24, SNORA24B, SNORA26, SNORA28, SNORA2A, SNORA38, SNORA40, SNORA41B, SNORA47, SNORA48, SNORA50C, SNORA50D, SNORA51, SNORA52, SNORA53, SNORA54, SNORA55, SNORA57, SNORA62, SNORA70, SNORA70C, SNORA70E, SNORA70J, SNORA71D, SNORA71E,
SNORA74C-1, SNORA78, SNORA7A, SNORA80A, SNORA80B, SNORA80D, SNORC, SNORD101, SNORD104, SNORD116-12, SNORD116-22, SNORD116-3, SNORD118, SNORD12B, SNORD12C, SNORD13, SNORD13P3, SNORD15A, SNORD17, SNORD19B, SNORD19C, SNORD1C, SNORD2, SNORD22, SNORD23,
SNORD24, SNORD25, SNORD26, SNORD27, SNORD32A, SNORD33, SNORD34, SNORD35A, SNORD35B, SNORD37, SNORD38A, SNORD3J, SNORD42B, SNORD43, SNORD45C, SNORD46, SNORD48, SNORD49A, SNORD50B, SNORD54, SNORD55, SNORD58A, SNORD58B, SNORD59A, SNORD60,
SNORD63, SNORD63B, SNORD7, SNORD84, SNORD88A, SNORD88B, SNORD95, SNPH, SNRK, SNRNP200, SNRNP25, SNRNP27, SNRNP35, SNRNP40, SNRNP48, SNRNP70, SNRPA, SNRPA1, SNRPA1-DT, SNRPB, SNRPB2, SNRPBP1, SNRPC, SNRPD1, SNRPD2,
SNRPD3, SNRPE, SNRPF, SNRPF-DT, SNRPG, SNRPN, SNTA1, SNTB1, SNTB2, SNTG1, SNTG2, SNTG2-AS1, SNU13, SNUPN, SNURF, SNW1, SNX1, SNX10, SNX10-AS1, SNX11, SNX12, SNX13, SNX14, SNX15, SNX16,
SNX17, SNX18, SNX19, SNX2, SNX21, SNX22, SNX24, SNX25, SNX25P1, SNX27, SNX29, SNX29P2, SNX3, SNX30, SNX30-DT, SNX31, SNX32, SNX33, SNX4, SNX5, SNX5P1, SNX6, SNX7, SNX8, SNX9,
SOAT1, SOBP, SOCS1, SOCS2, SOCS2-AS1, SOCS3, SOCS3-DT, SOCS4, SOCS5, SOCS6, SOCS7, SOD1, SOD2, SOD3, SOHLH1, SON, SORBS1, SORBS2, SORBS3, SORCS2, SORCS3, SORD, SORD2P, SORL1, SORL1-AS1,
SORT1, SOS1, SOS2, SOST, SOSTDC1, SOWAHA, SOWAHB, SOWAHC, SOWAHD, SOX1, SOX10, SOX12, SOX13, SOX15, SOX17, SOX18, SOX2, SOX2-OT, SOX21, SOX21-AS1, SOX30, SOX5, SOX6, SOX7, SOX7-AS1,
SOX8, SOX9, SOX9-AS1, SP1, SP100, SP110, SP140L, SP2, SP3, SP4, SP5, SP6, SP7, SP8, SP9, SPA17, SPACA3, SPACA5, SPACA6, SPACA6-AS1, SPACA9, SPAG1, SPAG16, SPAG17, SPAG4,
SPAG5, SPAG6, SPAG7, SPAG8, SPAG9, SPARC, SPARCL1, SPART, SPART-AS1, SPAST, SPATA1, SPATA12, SPATA13, SPATA16, SPATA17, SPATA18, SPATA2, SPATA20, SPATA21, SPATA22, SPATA24, SPATA2L, SPATA32, SPATA33, SPATA4,
SPATA41, SPATA45, SPATA6, SPATA6L, SPATA7, SPATC1L, SPATS1, SPATS2, SPATS2L, SPC24, SPC25, SPCS1, SPCS2, SPCS2P1, SPCS3, SPCS3-AS1, SPDEF, SPDL1, SPDYA, SPDYC, SPDYE5, SPECC1, SPECC1-DT, SPECC1L, SPECC1L-ADORA2A,
SPECC1P2, SPEF1, SPEF2, SPEG, SPEN, SPEN-AS1, SPESP1, SPG11, SPG21, SPHK1, SPHK2, SPHKAP, SPI1, SPIB, SPICE1, SPICP3, SPIDR, SPIN1, SPIN2B, SPIN3, SPIN4, SPINDOC, SPINK2, SPINK4, SPINT1,
SPINT1-AS1, SPINT2, SPIRE1, SPIRE2, SPMAP2, SPMAP2L, SPMIP11, SPMIP4, SPMIP6, SPMIP8, SPN, SPNS1, SPNS2, SPNS3, SPO11, SPOCD1, SPOCK1, SPOCK2, SPOCK3, SPON1, SPON2, SPOP, SPOPL, SPOUT1, SPP1,
SPPL2A, SPPL2B, SPPL3, SPR, SPRED1, SPRED2, SPRED3, SPRING1, SPRR2E, SPRTN, SPRY1, SPRY2, SPRY4, SPRYD3, SPRYD4, SPRYD7, SPSB1, SPSB3, SPSB4, SPTA1, SPTAN1, SPTB, SPTBN1, SPTBN2, SPTBN4,
SPTBN5, SPTLC2, SPTLC3, SPTSSA, SPTSSB, SPTY2D1, SPX, SQLE, SQLE-DT, SQOR, SQSTM1, SRA1, SRBD1, SRC, SRCAP, SRCAP-AS1, SRCIN1, SRD5A1, SRD5A2, SRD5A3, SRD5A3-AS1, SREBF1, SREBF2, SREK1, SREK1IP1,
SRF, SRFBP1, SRGAP1, SRGAP2, SRGAP2C, SRGAP3, SRGN, SRI, SRM, SRMS, SRP14, SRP14-DT, SRP14P2, SRP19, SRP54, SRP68, SRP72, SRP9, SRPK1, SRPK2, SRPK2P1, SRPK3, SRPRA, SRPRB, SRPX,
SRR, SRRD, SRRM1, SRRM2, SRRM2-AS1, SRRM3, SRRM4, SRRM4-AS1, SRRM5, SRRT, SRSF1, SRSF10, SRSF11, SRSF12, SRSF2, SRSF3, SRSF4, SRSF5, SRSF6, SRSF7, SRSF8, SRSF9, SRXN1, SS18, SS18L1,
SS18L2, SSB, SSBP1, SSBP2, SSBP3, SSBP3P5, SSBP4, SSC4D, SSC5D, SSH1, SSH2, SSH3, SSNA1, SSPN, SSPN-AS1, SSPOP, SSR1, SSR2, SSR3, SSR4, SSR4P1, SSRP1, SSTR2, SSTR4, SSTR5,
SSTR5-AS1, SSU72, SSU72-AS1, SSUH2, SSX2IP, SSX5, ST13, ST13P15, ST13P4, ST14, ST18, ST18-AS3, ST20, ST20-MTHFS, ST3GAL1, ST3GAL2, ST3GAL3, ST3GAL4, ST3GAL5, ST3GAL6, ST6GAL1, ST6GAL2, ST6GALNAC1, ST6GALNAC2, ST6GALNAC3,
ST6GALNAC4, ST6GALNAC4P1, ST6GALNAC5, ST6GALNAC6, ST6GALNAC6-1, ST7-AS1, ST7-AS2, ST7-OT4, ST7L, ST8SIA1, ST8SIA2, ST8SIA4, ST8SIA5, ST8SIA5-DT, ST8SIA6, ST8SIA6-AS1, STAB1, STAB2, STAC, STAC2, STAC3, STAG1, STAG1-DT, STAG2, STAG3,
STAG3L1, STAG3L3, STAG3L4, STAG3L5P, STAM, STAM-DT, STAM2, STAMBP, STAMBPL1, STAP1, STAP2, STAR, STARD10, STARD13, STARD13-AS, STARD3, STARD3NL, STARD4, STARD4-AS1, STARD5, STARD6, STARD7, STARD8, STARD9, STAT1,
STAT2, STAT3, STAT4-AS1, STAT5A, STAT5B, STAT6, STAU1, STAU2, STC1, STC2, STEAP1, STEAP2, STEAP2-AS1, STEAP3, STEAP4, STEEP1, STIL, STIM1, STIM1-AS1, STIM2, STIM2-AS1, STIMATE, STIMATE-MUSTN1, STING1, STIP1,
STK10, STK11, STK11IP, STK16, STK17A, STK17B, STK24, STK25, STK26, STK3, STK31, STK32A, STK32B, STK32C, STK33, STK35, STK36, STK38L, STK4, STK4-DT, STK40, STKLD1, STMN1, STMN2, STMN3,
STMND1, STMP1, STN1, STOM, STOML1, STOML2, STON1, STON1-GTF2A1L, STON2, STOX1, STOX2, STPG1, STPG3, STPG3-AS1, STPG4, STRA6, STRADA, STRADB, STRAP, STRBP, STRC, STRIP1, STRIP2, STRN, STRN3

Factor: ZBTB7A (zinc finger and BTB domain containing 7A)
